Organism: Canis lupus familiaris
Source: Gene Ontology annotations
Aspect: biological process
Evidence codes: IEA electronic annotation

Genes annotated directly (3):
- VCP (valosin containing protein): involved in, IEA
- DHX36 (DEAH-box helicase 36): involved in, IEA
- ZFAND1 (zinc finger AN1-type containing 1): involved in, IEA

GO term: cellular response to arsenite ion
Any process that results in a change in state or activity of a cell (in terms of movement, secretion, enzyme production, gene expression, etc.) as a result of an arsenite ion stimulus.
Identifier: GO:1903843
Parent terms: is a cellular response to arsenic-containing substance; is a cellular response to oxygen-containing compound; is a response to arsenite ion
